Relations of Homo sapiens ATP5MC2 in MSigDB transcription factor motif sets, through Pathway Commons

ATP5MC2 has its expression controlled by CDX2; E2F1; ESRRA; FOXC1; FOXM1; GFI1; GTF3A; HMGA1; IRF7; MAZ; MECOM; NRF1; PAX2; PAX5; POU2F1; POU3F1; PPARA; TEAD1; TFDP1; VSX1; YY1.